Organism: Rattus norvegicus
Source: Gene Ontology annotations
Aspect: molecular function
Evidence codes: IBA biological aspect of ancestor; IDA direct assay; IEA electronic annotation; ISO sequence orthology; ISS sequence or structural similarity

Genes annotated directly (3):
- Clic1 (CLIC family member 1): enables, IEA; ISS; ISO
- Gsto1 (glutathione S-transferase omega 1): enables, IDA PMID:9786866; IEA; IBA; ISO
- Gsto2 (glutathione S-transferase omega 2): enables, IEA; ISS; IBA; ISO

GO term: glutathione dehydrogenase (ascorbate) activity
Catalysis of the reaction: dehydroascorbate + 2 glutathione = L-ascorbate + glutathione disulfide.
Identifier: GO:0045174
Synonyms: dehydroascorbate reductase activity
Parent terms: is a glutathione disulfide oxidoreductase activity; is a antioxidant activity; is a oxidoreductase activity, acting on a sulfur group of donors, quinone or similar compound as acceptor
